Transcription factor: VSX1 (visual system homeobox 1)
Species: Homo sapiens
Database: ChEA3 tissue library, all tissues
Content: genes co-expressed with the factor in samples of this tissue

Co-expressed genes (300):
CCDC169, FOXL2NB, PDE6A, YWHAQP5, TCF23, PPP5D1P, AL365202.1, EFCAB5, HTR3B, RP11-307A17.2, RP11-455G16.1, RP11-74M13.4, OTUD6A, RP11-343C2.7, SAR1A, EFCAB3, CTC-563A5.4, AP006285.1, AP006285.2, RP1-76C18.1, ZNF527, OPRD1, ZBTB8B, ZNF568, RP11-515E23.1,
SH2D6, PCDHA4, AC063976.7, TMC2, AP002962.1, SLC14A2, RP11-805L22.2, RGPD5, USHBP1, SLC1A6, ETNK1, SPATA6L, FBXO24, ASPA, RPL21P135, PKD1L2, RP11-646I6.3, CTD-2206N4.4, HCAR1, KCNV1, INSL6, ZNF713, MED15P9, CTC-281F24.3, DYNAP,
SEC14L6, RP11-505K9.3, TMEM213, RP5-1000K24.2, CLEC4C, C1orf56, PABPC1P11, AP4S1, RP11-44F14.1, DNAL1, STRC, LINC02898, SPDYE9, METTL21EP, RP4-635E18.9, CATSPER2, TCTN2, ANKLE1, OLA1P3, KB-1980E6.2, CFL1P1, AP003068.18, ST8SIA5, RP11-492D6.3, KIR3DX1,
SPDYE11, ZNF99, CYB5R5, CIBAR1P2, KCNG4, C2orf92, WNT9B, MCF2L2, RP11-484L7.2, LHFPL5, F2RL3, SLC19A4P, TERB2, CD300LD, C1orf167, RP1-217P22.2, GUSBP5, WDR93, ZNF382, GRM6, MAP3K13, HTN1, DNAJC24, ZNF385C, PRSS40A,
ASB18, CCNB3P1, PAAF1, ZNF684, RP5-1198O20.5, ZDHHC15, RNFT2, PCDHGA8, CCDC38, DPYSL2, AC004076.7, TMPRSS11BNL, C2orf68, KIAA2012, ZNF716, C12orf76, OR7D2, CCDC122, IGFL4, FADS6, KSR2, MAGI2, IAH1, ACOXL, TSLIG3C,
CCDC30, RAB21, KCNA7, CFAP97D1, CATIP, TOR1AIP2, GS1-124K5.2, CYP20A1, RP11-849H4.2, SLC30A2, RP11-597G23.1, ZNF570, C2orf81, MDM4, RP11-153M7.3, CATSPERB, KCTD19, MRPS17P1, SLC22A25, ZNF347, SLC9A4, WHAMMP3, RP11-460G11.2, TAF1L, ARX,
CTD-2554C21.2, AP005901.1, RP11-15G8.1, ZC3H12B, C18orf32, ACBD7, NOTO, CFAP92, PTEN, CHP1, MRLN, NIM1K, SFXN2, FAM153CP, LYRM7, MPP4, LDHAL6CP, CRPPA, MTND5P16, SLC29A4, PLA2G4C, VWA5B1, CFAP69, CCDC144BP, CCDC144CP,
FRG1HP, DISP2, POU5F2, SBNO1, FBXO36, ZNF548, POLK, ZNF674, SAG, ZNF426, NPFFR1, NTRK3, SPDYE8, LAMTOR3P2, RP11-428G5.7, CEP112, MYCBPAP, SFT2D3, RP11-507M3.1, MPLKIP, RP11-203I2.2, TMEM210, TMEM78, ZNG1F, AMD1P4,
DCLRE1C, GTF2IP11, RP11-252A24.2, BSND, EPHA10, MTND1P10, NMNAT1, RP11-551L14.4, RP11-430H12.2, ABCB9, FBXO27, ATP8B3, RP11-362F19.2, NXNL2, HSD17B2, SLIRP-OT1, FAM227A, ZNF529, NCMAP, IDO2, CSNK1A1, TAS2R12P, FBXO48, CYP27C1, CH17-140K24.5,
SENP5, DGCR5, CYP3A43, TMPRSS12, ZNF891, EPPIN, PCBD2, TMEM192, ZNF169, TRAPPC2, RP11-444E17.6, ZNF43, CEP126, ICA1L, SLC36A2, ATP6AP1L, RP11-568K15.1, SKINT1L, C6orf62, DDX50P1, GLIPR1L2, ZC2HC1A, ADGRD2, RP11-157L3.11, CACNB4,
TMEM105, ZNF233, MEIOC, TMEM266, FAM47E, PDXDC2P, CFAP74, TMEM236, GVQW1, LRP2BP, AC008072.1, P2RX5-TAX1BP3, FAM9B, CRYBB2P1, STXBP4, TLL2, GRAMD4P3, ZKSCAN3, ZNF621, AMN1, AL645728.1, RP11-687F6.4, AP5S1, ZNF471, TMEM68,
HINFP, ZNF626, LCLAT1, GOLGA7B, CH17-60O17.11, IGHVII-44-2D, SMIM31, ANKRD36B, PIAS2, CADM1, LRRC74B, HERC2P5, NPAP1, ZNG1E, TBC1D24, PCDHB13, SRPRB, TMED4, FAM228B, KIF6, IRAK1BP1, GSTT4, ZNF969P, TBL1XR1, RP11-33B1.1
